Organism: Homo sapiens
Source: Harmonizome dataset GeneRIF Biological Term Annotations
Set type: biological term
Association: gene-biological term associations from literature-supported statements describing functions of genes
Measurement: association by literature curation

Genes (120):
CCL2 S100B CHI3L1 TNFRSF14 BMP6 C5AR1 CTNNB1 NR4A2 CA9 MMP9 USF1 ITGA5 HNRNPA2B1 ANG SMAD7 MSLN CD44 ITGB5 IL17A PLAU CD209 GPC3 ACTA2 ICAM1 GDF15
IFI30 BMP5 SMTN HIF1A CDH1 WNT5A COL18A1 FGF2 AHSG ITGB1 BCR CD34 CXCR4 ITGAV SOCS3 CPB2 ITGA9 STMN1 TGM2 TFCP2 WNT1 VEGFA GJA1 LAMB3 CXCL12
ITLN1 ERCC2 ADIPOQ CPA6 MX1 RHOA TCF7L2 TIMP1 SOX9 FGFR2 CEACAM1 RUNX2 CXCL8 CCL4 LCN2 ANXA2 RAF1 HMOX1 MIA B4GALT1 LOX EGFR RELA MME TGFBR2
EDN3 SP1 CSF1 MAPK14 HNF1B CDX2 SPP1 CDKN2A MYH2 F2 PROM1 BRMS1 COL1A1 ITGB3 ACP5 IBSP CCN2 TNFSF13B PTGS2 JAG1 BMP4 TLR4 BRCA1 ITGB6 ABL1
VTN TGFB2 MMP2 STAT3 IL6 BGLAP RET MGP TNF HGF VDR CD163 NFKB1 CHRNA7 BMP2 MKI67 ACKR3 PIK3CG CRP PIM1

Set: osteopontin
